Uterine_Santin05_139genes
Homo sapiens, GeneSigDB

Table 2. Upregulated genes expressed at least five-fold higher in USPC compared with NEC a Genes selected for further analysis are identified with bold letters.

Tissue: Uterine
Study organism: Human
Platform: affy_HG-U95Av2
Source paper: PMID 15785748, Table21

Genes (127):
PDXK, TOP2A, TFAP2A, WNT7A, KLK10, TNFAIP2, CDA, LAD1, ANXA2, TNIP1, KIF11, CIT, CKS1B, LAMC2, UCHL1, FOXM1, CXCL8, EEF1A2, PLLP, NMU, SERPINB8, EXO1, HMGA1, CCNE1, SLC7A5,
PI3, SAA1, TUBA4A, FEN1, SLC16A3, SCNN1A, CXCL1, MAL, CENPA, TRIP13, WFDC2, KRT7, PRSS8, KRT18, CLDN3, SPC25, CCNB1, IGF2BP3, GAL, KIFC1, STAT1, CRABP1, AC026271.3, DKK1, GPRC5A,
HMMR, PLAUR, LAMB3, FOXD1, PTTG1, CCNA2, ITGB8, TPX2, KRT81, KPNA2, BUB1B, CDKN2A, TTK, GRB7, KLK6, CDC6, EPHA1, SPINT2, ANXA3, SPOCK2, BOLA2, FLG, KIF2C, WWC1, THEMIS2,
ESPL1, CLDN7, MAPK13, MICB, MYBL2, PMAIP1, H1-2, TK1, VAMP8, F2RL1, PLK1, NFE2L3, CFB, LAMP3, ERBB2, EFNA1, BUB1, TNNT1, BIK, CCNB2, CBS, SLPI, ITPR3, B3GNT3, IL6,
IRAK1, ISG15, TRIM16L, CA2, TGFA, EPHB2, ETV4, PDZK1IP1, ITGA3, CTD-2314B22.3, AURKA, KRT34, VGLL1, CDC20, LCN2, IL18, SEL1L3, CST6, TNNI3, L1CAM, GALE, CLDN4, GALNT3, PPFIA1, ERBB3,
UBE2C, INA
